Organism: Mus musculus
Source: miEAA, GO Annotations indirect mature

microRNAs (4):
mmu-miR-451a, mmu-miR-335-3p, mmu-miR-22-3p, mmu-miR-759

microRNA set: plasmacytoid dendritic cell differentiation (GO:0002273)
